Organism: Homo sapiens
Source: Enrichr library Rummagene kinases
Set type: gene sets mined from supplementary tables of open-access papers
Resource: https://rummagene.com/

Genes (1025):
AP5Z1, PTGIR, TLL1, GPC1, TNIP2, ANGPTL2, MATR3, RPL8, TRAPPC1, S100A16, P3H1, RPL37AP8, TIMP3, ARHGAP29, EEF1A1P5, HS3ST2, KLF10, MPDU1, SERTAD1, SLC7A1, MILR1, FGF7, BLVRB, CHAF1B, FANCA,
NUSAP1, DIAPH3, SH2B3, NTRK1, CLUH, RPS13, COXFA4L2, RPL12, HMBS, STUM, KRT10, NIT2, GPC5, NAMPT, PLAC9, TIMM50, UFC1, EIF1, KCNV2, LARP6, CFAP97, RHOT2, NIP7, RPL7A, HSPD1,
ELOVL5, GFPT2, DNAJC24, ERGIC3, JUNB, RRN3, PHF23, TRIB2, RARRES2, ARPC5, DUS3L, PDZK1P1, ARHGEF3, PPARG, RPS23, PLEKHB2, MCTP2, SPCS2, HSPA9, SLC19A3, RPL13, ORMDL2, DHRS7, UROD, TMCO1,
TRMT1, AMPD2, BCAT1, FAM184A, SHISA5, GPR157, SNF8, FHL3, ZDHHC9, PRB1, RPL27, FABP4, CA3, CNTN5, ERH, SQLE, SRA1, SH3GL2, PRB2, TBX20, STIP1, LMNB1, RPLP1, MAMLD1, EIF4G1,
CTSC, SLC39A13, RCC1, APOL3, APOL2, PNO1, MYL6, PDIA6, TRMT112, NDUFAF4, SMC1B, SH2D2A, H2AZ1, OSTM1, FADS3, HAS2, RPL10A, CLIC4, RPLP0P6, SINHCAF, MOB3A, MGP, PGD, MELK, CAVIN1,
ILF3, MYH9, ADGRE2, CCL2, RCN3, RPS8, SLC47A2, HSP90AB3P, EVA1A, RHBDD2, BAG5, NMNAT1, OSMR, FUOM, RPS6, B4GALT3, BRMS1, TEAD4, IFITM3, ADM, UPF3B, FBXO16, TPMT, NIFK, AKR1A1,
MRGPRF, CDH18, PPP1R18, FAAP20, ASIC2, SELENOS, TIRAP, LSM4, FLT3, CXCL1, POLR2K, SELENOK, PIM1, RPS15A, DBN1, PPM1G, PABPC3, LDHA, TPI1, MYDGF, STARD4, GPR156, PECAM1, GTF2F1, LINGO2,
TFRC, GLA, LAMA4, SLC52A1, EGR2, SET, RPS24, LRCH4, FKBP14, SLC29A1, COL27A1, EPHX1, SERPINE1, SELENBP1, RHOJ, ENTPD1, ATP13A3, KCND3, RPL36, PLA2G2A, SLC51A, TAF13, COPS8, SH3BGRL3, CYFIP2,
G6PD, ISG20, SCYL1, STEAP1, S100A10, COPS6, PLOD2, MTCH1, MRPL47, PSMD7, TSPAN13, SYN3, ARFRP1, YARS1, DNAJB1, CXCL2, CYGB, ACVRL1, POLR2J, ADRM1, TMEM45A, ZFAND2B, SEC61A1, PKDCC, CEMIP2,
SLC52A2, BCL3, POLR1C, MT1X, SURF4, TMUB1, BAHCC1, NOTCH1, ST3GAL5, BCL2L12, A4GALT, ADH1B, OTUB1, CFAP161, SLC31A1, EIF5AL1, SMIM15, ADAMTS15, RPL28, ATP2C2, CEBPD, MELTF, GLMP, SHMT1, HDAC1,
ENTPD7, DOK1, RPS27A, PTMA, MSMO1, HNRNPAB, WDR46, ACSL4, PPIB, ESRRA, ZNF830, TMEM217B, PRICKLE3, GORAB, INSRR, ZNF513, RPL19, DNAJC2, SLC47A1, TUBA1B, STK40, IER3, CCDC47, NOVA1, HNRNPA1L2,
ANGPTL1, PDGFRA, ELANE, BHLHE40, MIER2, TMEM51, SRGAP1, ENOPH1, SSR2, MYL9, AUP1, HNRNPA1L3, PSMA7, ARPC5L, PCNA, FICD, CLIC1, PCOLCE, MRPS21, RPS3A, TP53I11, HIC1, G6PC3, RABGGTB, H1-0,
FAM89A, STRAP, CHPF2, IRAK2, CENPF, EEF1A1, FGF10, PRDX1, TMSB10, PDCD11, FTH1, KCNJ14, TMED2, PRH2, EIF3G, RPL7, PKM, TLE2, JMJD6, ESRRB, DNHD1, AAGAB, PFN1, GNL3, GLIPR2,
PLEKHG6, APOL1, RPS21, ATP6V1G1, HRH1, ADAMTSL2, GFUS, OLFML3, BIRC3, C3, KPNA2, SELENOM, SRPX, RPS18, H3-3A, CCDC97, CAP1, B2M, CATSPERB, WDR4, ITGA5, RPS14, PSMC4, DLK1, SLC60A1,
CENPX, RARA, GLIS2, DPH3P1, ARPC1B, SRR, CD63, SREBF1, USB1, SDAD1, UBXN1, KNL1, UHRF1, MYH13, MARCHF1, NDST1, TRIM47, LMAN1, CXCL12, IDH3B, URB1, RABAC1, CILP, CCL13, TYMP,
PPA1, S1PR3, RPS12, PLIN2, BMP8B, PLEKHA4, NUPR1, MT-ND6, LOXL3, DAXX, RPL23A, DOCK2, CUEDC2, ADAMTS2, ZNF880, CDC42EP2, DEGS1, FBLIM1, GTPBP4, NACA, URM1, ID1, WARS1, ESR2, MUS81,
NGFR, KCNH3, MYBBP1A, LIPG, CDC26, MSC, CDC42EP1, SPDYE4, COL15A1, XBP1, CSRP1, SMIM3, SPRTN, CBX3, TNC, S100A11, ZC3H12A, MGST1, ARSB, AGPAT5, KCNQ1, SHKBP1, RHBDD3, CAVIN3, RHOC,
FAM163A, GRM5, SOCS3, NOTCH3, EYA1, CHSY1, BLOC1S2, GTF2IRD1, TMEM150C, VEGFC, LGALS1, EHD2, CFD, MARCKSL1, THBS2, RPS5, RPS9, FUCA2, ADGRE5, VDR, PAM16, SETSIP, NABP1, AP1B1, CLSPN,
IER5L, DDOST, EPB41, MPG, TIGAR, RPL14, UBQLN4, BRIX1, HNRNPA1, ADH1C, MAT2A, F2RL1, TMEM258, GUCY1A1, MRTO4, PLXND1, SGK1, GADD45B, POR, CEP85, ETF1, NEURL1, INSL6, RNF152, SH3KBP1,
EEF2, NOLC1, CA1, TSPAN11, EGR3, ARID3A, UBTD1, TOMM22, MAP2K7, CFL1, IDH3A, KAZN, IL15RA, VIM, GPRC5A, EDNRB, CCT5, SNRPD1, UBASH3B, TMEM217, FTL, GPSM2, RPS3, NOP16, SLCO2B1,
IPO7, C1S, ATAD3A, IGFBP4, SNX17, CSF1, GBE1, HSP90B1, ACTB, RPN2, CTSL, RACK1, CFAP77, ATF4, EGR1, RAB26, MEDAG, DRC2, MTA2, HOOK2, GPHRA, TMED9, RWDD1, FOSL1, FLAD1,
H3-5, RPL4, C7, EMC6, XPO5, ATAD3B, MYO10, POLR2J2, RPL37, TKT, TMA7, DCUN1D5, SUSD1, TPM4, PRH1, ODF2, SLC7A5, BIN1, TNFAIP6, ZNF593, LHFPL4, NECTIN2, TTI2, IL12RB2, KLF16,
TOMM40, DNMT1, COL6A1, HNRNPF, PAWR, PSMC5, CLDN14, SPOCK3, APLNR, HSP90AB1, FLNB, ZNF385A, GBP3, MIDN, PRXL2C, ARMCX3, COCH, NUDC, GBP1, MRPL9, PAK1, ITPRIP, HYAL2, ACER3, DCBLD1,
SOCS5, NIM1K, RPSA, IL18R1, RPL5, EDF1, RPL6, ENO1, C1R, NR4A1, EIF4E, SNRPG, BCAS2, IMP4, PREB, RPL34, OSBP2, PI15, PPFIA3, TRIB1, MTHFR, ZNF668, MT2A, LOXL2, RPS29,
ABCC4, EIF5A, PEMT, STAT3, RPL29, BOP1, PPL, ATP5ME, PAPSS2, NUP93, UTP11, EPHA6, WDR3, EIF2B4, SLC1A2, TIMP1, PRKAA1, UQCC4, URB2, SELENOI, GBP2, TMEM138, HES1, RPLP0, RNF24,
DRAP1, RPS28, RNF122, MYH4, VASN, EEF1B2, RPL18, COQ10B, AGBL3, RPS7, EIF1AY, PDIA3, UBL5, PKNOX2, SLC2A6, RPP25, ATAD3C, DNPEP, RPL11, TMED3, TGFB1I1, NOC3L, FLNA, MAPRE1, KDM6B,
KAT5, ANGPTL4, MPP7, GMPPB, GSS, NQO1, ZNF143, RPS2, FST, LSM2, TEX30, NECAB3, FAU, EMP3, CDC37, PTPRD, DAP3, ABCF1, RPS11, VMP1, SQSTM1, SEC61B, POU2F3, RAB27A, OPA3,
RPL22L1, PSMA5, PTX3, PTGS1, CLNK, BMP8A, RPLP2, HMGCR, NPM1, MLX, CNTNAP2, LGALS2, ZCCHC10, SLFNL1, TP53RK, TCIRG1, BZW2, CCBE1, OLFM2, ETS1, GRIK1, RPL36AL, PAX8, PTP4A2, RPL3,
RPS6KL1, PTGES2, RPS4X, RPL32, CCN1, TMEM147, SNRPGP15, SERPINH1, TMEM208, RPL13A, SERTAD3, RPL35A, ALDH1A3, DDX39A, SRM, SLC38A2, TMEM214, RPL38, PDK1, S100A4, SAMSN1, EEF1D, POLR2J3, BGN, ACADVL,
PSMB2, NOP56, GPATCH4, DDIT3, UTP4, THBS1, HTATIP2, RARRES1, TMEM106A, RRN3P2, FMNL1, RET, DUSP1, LSM12, MKRN3, IFRD2, BZW1, GSE1, RTRAF, RPL21, TRIP10, MOCOS, GRIN2A, PNKP, CCNF,
MFAP2, CSF1R, IGDCC4, MORF4L2, PGF, MARCHF3, SMG6, ATP1B3, ADAMTS4, PCBP3, RPL36A, ILF2, PPP1CA, RPS26, P4HB, VCL, RCN1, SLC2A14, RPL15, RSL1D1, ZNF670, ACTA2, IER2, RASSF3, M6PR,
ACTG1, AURKAIP1, SMG5, WDR1, RNF145, POLD2, ARAP3, FOXC1, STX4, CDC7, TUBA1C, EDC3, AGBL5, SAT2, POLA2, EMC10, RUVBL2, SLC7A6OS, SSR1, TOP2A, IKBKE, FRMD3, CTSV, CCN4, RAN,
CA2, CYB561, HSP90B2P, OST4, STEAP1B, BRCA2, SRFBP1, LAMC2, MED9, PDZK1, SSR4, SLC35A2, PRB4, RPSA2, EHD1, PRELID1, ST6GAL2, PHGDH, PLAU, TNFRSF1A, TELO2, LMNA, ACE2, SLC6A9, TMSB4X,
NEU1, DPH3, PPARGC1B, GXYLT2, RPS26P11, CCT3, IMPDH2, SLC39A7, PRDM16, PSMC3, RUVBL1, DAW1, ARHGDIA, NARS1, SNAPC2, PSME2, TUBB, BMPER, PLK3, TFAM, FASTKD2, RPS15, HMGCS1, RPL27A, ADH1A,
ST3GAL1, FASN, DRAM1, CD248, UPP1, YBX1, C6, PLAUR, PUS7, CCT6A, TM4SF1, PLP2, CXCL10, RPS25, DAD1, MRPL49, HNRNPH2, SMC1A, ABCE1, LDLR, SLC2A3, TOX2, LRRC59, PUM3, EMILIN1,
CCL8, RPL37A, KANK3, SH3PXD2A, MCFD2, TCEAL9, MYH6, RRBP1, IFITM2, INSYN2B, RELB, CWC25, THOC6, H1-2, GRIK2, SLC38A1, ID2, LSM3, APOL4, BACH1, YRDC, TNFRSF12A, ETHE1, RAB13, HIVEP3,
DGKD, VCP, FXYD5, DARS2, NPPC, DHX33, PSMB4, RASSF9, CD82, RPS20, RPL31, LYSMD2, DCAF13, NFKB2, NID2, KIAA0930, SPHK1, TRIR, CALHM2, TMA7B, STK10, HGF, SLC4A2, PDGFRB, SERPINE3,
NRBF2, NMNAT2, SLC25A39, CCL11, DDX21, ATP13A1, LYG2, LSAMP, MAD2L1BP, S100A6, OSTC, TIMM44, LIF, ADAMTS1, TPM2, ESF1, SCUBE3, SLC7A6, CD14, PFDN2, COL6A2, TGFB1, PIGH, DAPK3, CCT2,
ADAMTS7, NOCT, LETM1, ADAMTS14, BAZ1A, SDF2L1, PSME1, TNFAIP2, NT5C, BMPR1B, RPS27, PABPC1, SYT7, CALU, MYH3, CHI3L1, SEC11A, GLIPR1, EIF4A1, ZNF746, VASP, PPP4C, FADS1, ALG3, BRPF1,
BRIP1, ATG101, PPIA, RPL22, SLC17A9, RFX8, TUBB6, NPC1, DERL2, ACTN1, SPAG7, EIF1AX, AKR1B1, TRIM29, KCNE4, GPHRB, SIGMAR1, EXOSC1, SEPTIN9, UBA52, AGBL1, RPF2, CSRNP1, RPS19, DACT1,
NT5DC3, BRK1, ARF4, CXCL3, NR4A3, TYR, CHRDL2, ADGRB3, AMPD1, TIMM17A, GORASP2, IL34, COMMD2, HMGA2, SLC50A1, RPL23, RASL12, ADA, PTMS, ZYX, PRB3, CKAP4, ARL16, ZFP36, LAMC3

Gene list: PMC9528698-NIHMS1835045-supplement-Supp Table 20 10.Xlsx-Control TTN-Gene TTN
Study: PMC9528698
